# mir-506

Organism: Rattus norvegicus
Source: miEAA, miRBase Family precursor

microRNAs (2):
- rno-mir-3585
- rno-mir-509
